Organism: Homo sapiens
Source: Harmonizome dataset PFOCR Pathway Figure Associations 2023
Set type: pathway

Genes (8):
- GAMT (guanidinoacetate N-methyltransferase)
- SESN1 (sestrin 1)
- SESN2 (sestrin 2)
- GPX1 (glutathione peroxidase 1)
- CAT (catalase)
- SCO2 (synthesis of cytochrome C oxidase 2)
- TIGAR (TP53 induced glycolysis regulatory phosphatase)
- GLS2 (glutaminase 2)

Gene list: PMC3135641__F1
Metabolic target genes of p53 (Pathway Figure Optical Character Recognition, )
Study: PMC3135641
Link: https://pfocr.wikipathways.org/figures/PMC3135641__F1.html
